Organism: Homo sapiens
Source: Enrichr library Virus-Host PPI P-HIPSTer 2020
Set type: human proteins that interact, or are predicted to interact, with a virus or viral protein
Resource: http://phipster.org/

Genes (50):
- ILK (integrin linked kinase)
- SNRPD2 (small nuclear ribonucleoprotein D2 polypeptide)
- EVL (Enah/Vasp-like)
- RB1 (RB transcriptional corepressor 1)
- ARHGEF11 (Rho guanine nucleotide exchange factor 11)
- YWHAE (tyrosine 3-monooxygenase/tryptophan 5-monooxygenase activation protein epsilon)
- FASLG (Fas ligand)
- CFHR5 (complement factor H related 5)
- CD8A (CD8 subunit alpha)
- STAT1 (signal transducer and activator of transcription 1)
- MEX3C (mex-3 RNA binding family member C)
- PFAS (phosphoribosylformylglycinamidine synthase)
- CD46 (CD46 molecule)
- C3 (complement C3)
- CD55 (CD55 molecule (Cromer blood group))
- TERF1 (telomeric repeat binding factor 1)
- DIAPH1 (diaphanous related formin 1)
- EP300 (EP300 lysine acetyltransferase)
- SFN (stratifin)
- YWHAG (tyrosine 3-monooxygenase/tryptophan 5-monooxygenase activation protein gamma)
- GRB2 (growth factor receptor bound protein 2)
- RBL1 (RB transcriptional corepressor like 1)
- CSMD2 (CUB and Sushi multiple domains 2)
- STAT3 (signal transducer and activator of transcription 3)
- CSMD1 (CUB and Sushi multiple domains 1)
- VARS1 (valyl-tRNA synthetase 1)
- EZR (ezrin)
- YWHAQ (tyrosine 3-monooxygenase/tryptophan 5-monooxygenase activation protein theta)
- FN1 (fibronectin 1)
- MSN (moesin)
- FMNL1 (formin like 1)
- CSMD3 (CUB and Sushi multiple domains 3)
- VCAM1 (vascular cell adhesion molecule 1)
- YWHAZ (tyrosine 3-monooxygenase/tryptophan 5-monooxygenase activation protein zeta)
- TERF2 (telomeric repeat binding factor 2)
- ARHGEF4 (Rho guanine nucleotide exchange factor 4)
- WASF1 (WASP family member 1)
- PSMD4 (proteasome 26S subunit ubiquitin receptor, non-ATPase 4)
- BAG3 (BAG cochaperone 3)
- NFKB1 (nuclear factor kappa B subunit 1)
- SRC (SRC proto-oncogene, non-receptor tyrosine kinase)
- APOH (apolipoprotein H)
- YWHAB (tyrosine 3-monooxygenase/tryptophan 5-monooxygenase activation protein beta)
- PDE4D (phosphodiesterase 4D)
- YWHAH (tyrosine 3-monooxygenase/tryptophan 5-monooxygenase activation protein eta)
- SRPX (sushi repeat containing protein X-linked)
- RBL2 (RB transcriptional corepressor like 2)
- SRPK2 (SRSF protein kinase 2)
- ITGA4 (integrin subunit alpha 4)
- DAAM1 (dishevelled associated activator of morphogenesis 1)

Gene set: Variola virus EEV membrane glycoprotein (gene: B7R)
